Factor: EMSY (EMSY transcriptional repressor, BRCA2 interacting)
Species: Homo sapiens
Database: ChIP-Atlas target genes
Method: ChIP-seq peaks within 1 kb of the transcription start site, averaged over public experiments; at most 1,000 genes are listed

Genes ranked by mean peak score (1000):
VMA12, POLDIP2, SSNA1, ANAPC2, NAGPA, RBM42, PPWD1, CENPK, RBM48, PEX1, NOC4L, DDX51, IDH3B, EIF2D, GATB, SPNS1, SUMF1, HEXA, WASHC2C, SULT1A4, SULT1A3, VPS50, HEPACAM2, GPATCH3, TRIAP1,
TRMO, ZFAND2A, RYR1, CWC25, LAMP1, TMEM208, FBXL9P, VPS33A, TRMT61B, RBM19, TBL3, IPO11, ZNF830, CCT6B, NGDN, KAT8, SLC25A53, DNAJB12, SMG8, SFSWAP, HAGH, FAHD1, MAPKAPK5, ABT1, GTF2H3,
EIF2B1, WASHC5, NSMCE2, DNAJC11, ZNF3, TSN, NEURL2, CTSA, CRBN, OAZ3, MRPL9, XAB2, STX18, TRMT1, CDK11B, WASHC2A, PPIL4, GPR146, TRIP4, PEPD, RRP15, ZC3HC1, NDUFS3, KBTBD4, TMEM242,
KAZN, TOMM22, MAFG, UBE3B, TMEM203, NDOR1, ERAL1, SAP30BP, RECQL5, GET3, PSMB7, MAP1LC3B2, C8orf33, DIABLO, TFPT, PRPF31, FAM149B1, ECD, VIRMA, MED24, DUS2, DDX28, NUP214, COPS7B, ATG14,
CWF19L1, SLC7A8, NUP155, LOXL3, DOK1, ZNF165, CACTIN, CCDC59, POLR2J3, UNKL, COMMD9, COMMD4, ZBTB45, MAGOH, EIF3F, ATAD3B, POLR3F, DZANK1, SLC35B1, SNRPC, RPS28, NDUFA7, SEC13, ZNRD2, TMEM37,
KRR1, MFN2, UQCC4, RIMOC1, VAC14, KAT5, MRPL39, ADPRS, ISY1-RAB43, ISY1, MRPL55, TMEM230, SUPV3L1, SUPT7L, SLC4A1AP, TMEM41A, YIPF2, TIMM29, MRPS15, ZC3H18, FEM1A, MRM3, GLOD4, NOC2L, NUP107,
ATG2B, TMEM128, ZCCHC4, RPTOR, NMNAT1, LZIC, UQCC1, CCAR2, PRPF6, NCAPH2, LMF2, TOP3B, GCLM, RNF5, EMC4, AGPAT1, SPTLC1, SRPRA, MED23, GTF3C5, TRMT2A, RANBP1, SSBP1, FANCD2, WDR18,
METTL2B, BLOC1S1, LBR, CDC23, AURKAIP1, CDKAL1, ZNF408, ARHGAP1, MAP3K7, POLR1H, RTF2, TRAPPC2L, GALNS, MTBP, MRPL13, ZFYVE26, AP5Z1, SMU1, TSLIG2, DMAC2, TSFM, LMAN2, VPS11, OR8G2P, MRTO4,
EMC1, ALG1, KCTD5, SPSB3, IL4I1, HDAC6, EIF1AD, BANF1, ALKBH3, SMPD4, MZT2B, PCYOX1L, DHDDS, SULT1A1, STYK1, DDX41, MED6, AFF1, WDR53, PPT1, FBXO45, ATAD3A, BRIX1, UBE2L6, WDR24,
TIMM22, NDUFS7, NADK, DOHH, NFIA, CDK11A, UBIAD1, ZMAT2, PIH1D2, NKAPD1, TSR3, GNPTG, ZNF561, DNTTIP2, ASB6, MRPL21, IGHMBP2, STX16, LOC388282, TSR2, OXNAD1, DPH3, MKLN1, COPS4, NDUFV1,
LIN52, ALDH6A1, ATP6V0D1, RANBP6, ME1, SENP1, PFKM, BRF2, YJU2, MTIF2, TBCK, AIMP1, TMEM222, RBM8A, RESF1, PMPCA, ENTR1, LSM5, TAS1R1, NOL9, GTF2H4, ARMC1, PSME3, SELENOK, PSMC5,
FTSJ3, ZNF721, PIGG, SETD3, CCNK, UBQLN1, MUL1, MAPK1, DDX23, PEF1, TOP3A, SMCR8, MRPS18C, HELQ, EDC3, NOL8, CENPP, ZNF576, IRGQ, REXO1, WDR83OS, WDR83, ZZZ3, PCNP, VCPKMT,
DDX49, COPE, GCDH, LRRC58, NCBP2AS2, NCBP2, DOLPP1, MRPL2, KLC4, NQO1, TFIP11, GRB10, SF3B5, ZNF23, BMS1, ZDHHC6, VTI1A, AHCYL1, NUP160, MRPL53, MRPL20, TNPO3, MRPL45, RFXANK, BORCS8,
TACO1, DDX46, RNF166, CTU2, ATP6V1G1, SLTM, MZT2A, SMG7, GDI2, RAD51AP1, FERRY3, AP1G1, LARS2, OPA1, MYL4, BABAM1, MKS1, TXNRD1, SF3A3, PHF5A, ACO2, ABCB8, FBXL12, MDC1, CFAP410,
LONP1, CATSPERD, EXOSC3, ARFGAP2, CREBZF, MRPL4, NOP16, HIGD2A, RBM28, KLHDC4, MRPL10, LRRC46, NUF2, ZNF212, KLHL12, TRUB2, COQ4, HAX1, RMND1, DCPH1, EIF3H, TTC31, NXT2, CCDC142, PSMC3,
PEX3, ADAT2, MRPL27, H4C8, EME1, NUDT5, CDC123, COPS8, HNRNPH2, TSR1, SGSM2, PUS10, PEX13, ELF2, TIMM21, FBXO15, TEFM, DNAJC30, BUD23, SSU72, MTOR, CAPN2, TMX2, MED19, C12orf43,
VPS52, RPS18, ZSCAN21, GOLGA3, RXRA, TMEM101, SECTM1, TXN, ENDOV, TIMM17A, EFTUD2, DNAAF19, CSTF2, C1D, PINX1, OR4K17, ZNF17, PARP1, MRPL1, NDUFB3, HYCC2, URM1, ZNF185, GPSM3, SEC14L1,
JPT2, CLPTM1, ITGB3BP, EFCAB7, BRPF1, ZSCAN22, TIMM50, TMEM243, DGCR6L, PPIL2, ATG7, NHP2, UHMK1, PTGES3, BRMS1, NPM3, MMUT, CENPQ, PHAX, ELP5, CTDNEP1, XPO4, ZNF2, POLR2J, TPD52L2,
MLH1, EPM2AIP1, IFRD1, EEF1E1, TMEM150B, OR4F3, OR4F29, OR4F16, WDR74, DCP1A, USP14, MARCHF8, EDF1, ZNF263, CDK19, COL16A1, RPUSD4, SIRAL1, ARRDC3, YJU2B, THAP7, SLC7A6OS, PRMT7, MRPL40, HIRA,
SCAF11, NMT1, DCAKD, TUFM, SH2B1, CMTR1, NOL7, COX16, COQ7, SF3B6, FAM228B, FAM162A, MIX23, ZNF383, SNRPE, NUMBL, POLR1F, MRPS35, LAMTOR5, RLF, PPP2R3B, CDCA8, AIRIM, DHX40, RBBP5,
MRO, LRIG2, USP16, DPP9, MIS18A, ZNF507, SIKE1, DCLRE1B, SPTA1, FAM156B, FAM156A, FBXW2, MCMBP, NUP54, GMPPB, ACYP2, TBCCD1, DNAJB11, NUFIP1, GPALPP1, FASTKD4, ZNF581, SKIC2, NELFE, REXO4,
GID4, ATPAF2, RABL3, PELP1, TTC4, STEEP1, VPS37A, CNOT7, LMTK2, FAF1, PDE4DIP, NDUFAF2, ERCC8, TTR, BBS1, ANAPC5, MOCS3, DPM1, USP42, TUBGCP6, PDHA1, BACH1, IQCC, MIA3, EIPR1,
ABCF2, METTL13, TOMM6, PUM3, PFDN1, MRPS22, RPS6KB2, PHKA2, INKA2, DDX20, SLC5A11, PRR3, PRDX1, GNL1, TRDMT1, SLC26A1, IKBKG, MRPS31, MRPS11, MRPL46, PAK1IP1, C6orf52, USP30, MRPS18A, TRAFD1,
RHEB, OR4F21, CCNT1, CHRDL2, TPRKB, RPL26L1, MRPL44, ZNF213, GHITM, SLC37A4, TPP1, C18orf21, HOMER1, NRDC, UMPS, TRMT44, ACOX3, HMGCL, CDK5RAP1, RBX1, PRMT3, MRPS28, SLC35A4, APBB3, NDUFB5,
MRPL47, PSTK, ZFPL1, CDCA5, SERP1, EIF2A, NUDCD3, SLC16A6, SETD1A, POLR2K, ARSG, HIRIP3, LYRM4, FARS2, SULT1A2, PGCKA1, NDUFA2, IK, PALB2, DCTN5, SRSF11, LRRC40, NDUFB7, NOL10, SELENOP,
PSMD7, ZNF668, ZNF646, YIPF6, RPS7, MRPS14, POMZP3, TIGD6, HMGXB3, CEP162, MRPL48, NUP133, NFX1, CALN1, RAE1, LSM2, PPIE, UBE4A, LAMTOR3, TEDC1, ST3GAL5, AARSD1, SRSF2, MFSD11, TMEM183A,
SLC24A1, POLA1, INTS14, LAS1L, CLCN7, ERGIC2, UBN1, GLYR1, PHKB, ITFG1, POC5, U2SURP, RTEL1, LTN1, SREK1IP1, CWC27, BOD1L1, TMEM258, RTL10, GNB1L, FEN1, SND1, TRMT112, PRDX5, RPL9,
LIAS, BSDC1, SYF2, RNF212B, RNF26, BDP1, AARS2, ZGRF1, LARP7, WDR25, WARS1, AAR2, PPAN-P2RY11, PPAN, VIM, LZTR1, ZSCAN25, MRPS17, STK36, SMIM22, SEPTIN12, RNF25, GTF2E1, METTL17, CCDC12,
OSGIN1, BAG6, CCDC97, ZNF181, ANXA4, AAK1, NME1-NME2, NME1, CENPW, MRPS23, TYW3, TBC1D22A, CRYZ, GOSR1, FGF11, XPC, LSM3, HSPBP1, TMEM126B, DLG2, TJP2, FASTKD2, DUSP13B, TUT1, MTFR2,
FAM135A, PISD, TDG, RTTN, SLC61A1, SF3B2, SPHK2, RPL18, EXOC4, BEND7, ATP5MF-PTCD1, ATP5MF, NDUFA12, SPRTN, EXOC8, COA6, LANCL2, PCYT1A, IDE, POT1, MCOLN1, GRN, CBLL1, SLC33A1, ZMPSTE24,
THUMPD1, KATNAL1, ECSIT, LDAH, DDX19A, RPS2, SAMM50, PIR, RRP1, NIP7, LTV1, COG8, RAD18, OPA3, ENKUR, SELENOH, PSMG2, CEP76, METTL14, LUZP1, SLC9C2, ATRIP, RTN4IP1, QRSL1, MRPS7,
GGA3, NEBL, ARL8B, TAF11, RWDD1, ANKS1A, TMEM9B, SLC25A51, TEPSIN, NDUFAF8, PPP1R37, CCNL2, GRWD1, ZNF484, TNKS, PSMD4, SZT2, MED8, SMN2, SMN1, SNX24, PNKP, STOML2, AGO3, NOL12,
MED4, STIL, MSN, PSMB2, RAD54L, SPTY2D1, ASH2L, USP20, NSA2, GFM2, C9orf78, VPS25, RNASEK, SLX9, ASAH2B, RABGGTA, PPIG, WDR36, TM9SF4, NVL, DYNLT2, GTPBP10, ERMARD, KCTD20, COMMD2,
PEX19, THOC1, ZNF778, TIMM44, DPP8, SART1, BRD2, HTATIP2, SFXN5, METTL2A, ZSCAN30, KDM4D, CWC15, HTRA2, FCF1, AREL1, RNASEH1, SEC24C, ZC3H3, MED15, NCSTN, COPA, MRPS34, EME2, PI4K2A,
ICE2, GAB3, NOP9, DHRS1, HBS1L, SPOPL, PSMB6, AEN, PSAP, ROMO1, NFS1, RPS14, MRPL16, MED20, BYSL, POC1B-GALNT4, MSRB1, WDR48, SCN11A, NUP42, KCNAB2, ANXA11, SNAP47, JMJD4, TRIM52,
SLIRP, GTPBP3, ALKBH1, FAM204A, THAP4, ATG4B, PRR5, PSMA1, BBS10, GFM1, TOM1, CC2D1B, WDR70, AQR, TNFSF9, CHMP4A, RPUSD2, ATL2, GPATCH1, CCDC43, GCC1, MRPS21, ALG10, GABPB2, SNIP1,
PLEKHH3, FBXW9, PURB, UBE4B, SLC41A2, SECISBP2, PPIH, PIGL, PDCD7, SQSTM1, TAF9, RBM18, RAD17, MRRF, ERCC5, C3AR1, AK6, MRPL58, MAN2C1, METTL1, EEF1AKMT3, ING4, FDPS, IFT140, CRAMP1,
AAAS, CDK7, DYNC1LI1, SPATA2, AP3S2, UQCC6, TSLIG3B, RNPS1, MPHOSPH10, MCEE, SMIM12, MAP2K1, BLVRB, TCTN2, ARL1, PMPCB, TBK1, NDUFAF1, ARHGEF7, CENPBD1P, RPS8, HEMK1, OS9, C19orf53, ATP6V1C1,
ANXA7, ZNF426, ARCN1, MAGEA12, CSAG1, ZNF268, PSMD1, RTRAF, SLC35E1, SLC30A9, SF3B3, COG4, LTO1, ICE1, MTF1, BRCA1, RALBP1, SDHC, COMMD1, CCT4, FDXACB1, CFAP68, USP8, WHR1, DXO,
TIMM10B, SNAPC5, ARFIP2, PCGF5, APOBEC3A_B, APOBEC3A, CCDC174, RPLP2, NAA60, EPRS1, MTMR2, SSX1, WDR4, DDOST, SNRPD3, GUCD1, CPSF1, ACAD9, CACYBP, ZNF501, NAT10, TTI1, RPRD1B, KRTAP12-1, C19orf48P
